# psoriasis

Organism: Drosophila melanogaster
Source: Alliance of Genome Resources disease annotations
Evidence codes: IEA electronic annotation

A skin disease that is characterized by patches of thick red skin and silvery scales.

Associated genes (29):
- GstT3 (Glutathione S transferase T3): marker via orthology, IEA based on GSTT1 (Hsa)
- GstT2 (Glutathione S transferase T2): marker via orthology, IEA based on GSTT1 (Hsa)
- GstT1 (Glutathione S transferase T1): marker via orthology, IEA based on GSTT1 (Hsa)
- Gba1b (Glucocerebrosidase 1b): marker via orthology, IEA based on GBA1 (Hsa)
- mys (myospheroid): implicated via orthology, IEA based on ITGB1 (Hsa), Itgb2 (Mmu)
- fabp (fatty acid binding protein): marker via orthology, IEA based on FABP5 (Hsa)
- Hr96 (Hormone receptor-like in 96): implicated via orthology, IEA based on VDR (Hsa)
- spok (spookier): implicated via orthology, IEA based on CYP1A1 (Hsa)
- spo (spook): implicated via orthology, IEA based on CYP1A1 (Hsa)
- Stat92E (Signal-transducer and activator of transcription protein at 92E): implicated via orthology, IEA based on Stat3 (Mmu)
- Sod2 (Superoxide dismutase 2 (Mn)): marker via orthology, IEA based on SOD2 (Hsa)
- Arpc4 (Actin-related protein 2/3 complex, subunit 4): implicated via orthology, IEA based on Arpc4 (Mmu)
- Prosbeta1 (Proteasome beta1 subunit): implicated via orthology, IEA based on PSMB9 (Hsa)
- Octbeta2R (Octopamine beta2 receptor): implicated via orthology, IEA based on ADRB2 (Hsa) | marker via orthology, IEA based on ADRB2 (Hsa)
- stumps (stumps): implicated via orthology, IEA based on BANK1 (Hsa)
- Tl (Toll): marker via orthology, IEA based on TLR2 (Hsa), TLR4 (Hsa)
- CatB (Catalase B): marker via orthology, IEA based on CAT (Hsa)
- Pvr (PDGF- and VEGF-receptor related): marker via orthology, IEA based on FLT1 (Hsa); IEA based on KDR (Hsa)
- Gba1a (Glucocerebrosidase 1a): marker via orthology, IEA based on GBA1 (Hsa)
- sima (similar): marker via orthology, IEA based on EPAS1 (Hsa), HIF1A (Hsa)
- Ttc7 (Tetratricopeptide repeat domain 7): implicated via orthology, IEA based on Ttc7 (Mmu)
- Cat (Catalase): marker via orthology, IEA based on CAT (Hsa)
- Tehao (tehao): marker via orthology, IEA based on TLR2 (Hsa), TLR4 (Hsa)
- Toll-9 (Toll-9): marker via orthology, IEA based on TLR2 (Hsa)
- lace (lace): implicated via orthology, IEA based on Sptlc2 (Mmu)
- GstT4 (Glutathione S transferase T4): marker via orthology, IEA based on GSTT1 (Hsa)
- Fas3 (Fasciclin 3): implicated via orthology, IEA based on CADM2 (Hsa)
- pll (pelle): marker via orthology, IEA based on IRAK1 (Hsa)
- Octbeta3R (Octopamine beta3 receptor): marker via orthology, IEA based on ADRB2 (Hsa) | implicated via orthology, IEA based on ADRB2 (Hsa)

Identifier: DOID:8893
Synonyms: palmoplantaris pustulosis; PALMOPLANTAR PUSTULOSIS; Psoriases; pustular psoriasis 2; pustular psoriasis of palms and soles; pustulosis of palms and soles
Parent terms: is a autoimmune disease of skin and connective tissue; is a primary immunodeficiency disease; is a Papulosquamous Skin Diseases
Child terms with annotated genes: psoriatic arthritis (3)
